dental enamel hypoplasia
Mus musculus, Alliance of Genome Resources disease annotations

An acquired or hereditary condition due to deficiency in the formation of tooth enamel (AMELOGENESIS). It is usually characterized by defective, thin, or malformed DENTAL ENAMEL. Risk factors for enamel hypoplasia include gene mutations, nutritional deficiencies, diseases, and environmental factors.

Identifier: DOID:693
Synonyms: enamel ageneses; Enamel Agenesis; Enamel Hypoplasia; Enamel Hypoplasias; Hypoplastic Enamel; molar incisor hypomineralization
Parent terms: is a teeth hard tissue disease; is a Tooth Abnormalities
Child terms with annotated genes: trichodontoosseous syndrome (1); amelogenesis imperfecta (41)
Evidence codes: IEA electronic annotation

Associated genes (1):
- Cftr (CF transmembrane conductance regulator): implicated via orthology, IEA based on Cftr (Rno)

Further genes annotated to more specific terms (41):
Klk4, Idh3g, Glra4, Fam20a, Slc10a7, Lamb3, Grin1, Slc13a5, Amtn, Relt, Glra3, Slc17a7, Slc13a2, Mmp20, 4933405O20Rik, Dlx3, Enam, Glra2, Gpr68, Fam20c, Grin2a, Slc17a8, Pex1, Glra1, Slc24a4,
Grin2b, Ltbp3, Sack1h, Sp6, Cnnm4, Itgb6, Grin2c, Wdr72, Slc17a6, Ambn, Rogdi, Glrb, Acp4, Grin2d, Amelx, Odaph
